Ovary
Homo sapiens, Harmonizome dataset BioGPS Human Cell Type and Tissue Gene Expression Profiles

One of the typically paired essential female reproductive organs that produce eggs and in vertebrates female sex hormones. (BRENDA Tissue and Enzyme Source Ontology, BTO_0000975)

Set type: cell type or tissue
Association: gene-cell type or tissue associations by differential expression of gene across cell types and tissues
Measurement: gene expression by microarray

High expression (1638):
CHST7, CFH, TAF4B, PROK1, ANKS4B, NSD3, ZSCAN9, UGT3A2, FOXO1, RARRES1, PBX3, OR51L1, CTTNBP2, REN, ZNF560, SPIDR, ADAMTS4, ENAM, FGF22, ALDH7A1, PRKAG3, AASS, FPGS, BCO2, TMEM86A,
PRPS2, DIPK2B, TGFBR3, LINC00029, ZNF614, HERC6, ZNF25, PWWP3B, KCNA7, BST2, PDK4, TTTY11, SGSM1, AZGP1P1, ADAMTS14, OTP, CACNA1E, HOXC9, TRIM43, ANKRD30A, AK9, CC2D1B, CGN, FLVCR1, MYO19,
MYORG, IGFBP5, PIWIL3, LOC440792, TAAR8, OR56A1, RAB19, GLCCI1, POGLUT3, OSR1, MAML3, ANKS1B, CAPN13, ARL6, LINC02871, KDM6A, HS3ST1, ZNF19, ZNF644, EFCAB3, NKIRAS1, NXPH2, CDCA2, CNTN3, PDPR,
PLA2G2A, CPSF2, TMEM41A, ZNF619, USP37, KBTBD8, SCN7A, CFAP69, ZNF99, THSD4, WDR89, SLC4A9, FRMD5, GABRG1, ICA1L, OR9H1, DGKH, ZSWIM4, HCN3, TIGD2, NPCDR1, CCDC43, ZNF483, SERPINB11, RNF169,
PAQR7, NFATC2, ALDH1L2, DIAPH3, LRRC43, SLITRK4, ABHD13, NLRP14, NUP35, SYNE3, FCRLB, HUS1B, ERICH5, LRRC57, NPNT, TTTY8, ANKRD19P, KCNIP4, OR52E8, ZNF181, OLIG3, ABCA10, DBX1, NEGR1, FOSL2,
NSMCE2, ZNF542P, NFIA, AAT1, COX4I2, FHAD1, ZNF660, ARHGAP40, UBAC2, HNRNPA3P1, FAM120C, F3, RFX7, IGDCC3, MESP2, PTRH1, PKHD1, DNAH11, RHEX, LOC284072, UNC80, GRHL3, LOC157503, RMP64, PARS2,
LRRC10, KRTAP12-2, UBL4B, KCNK18, WFDC13, LOC139542, CNBD1, DNAH14, FLJ35816, TSPAN19, IL31, KRTAP5-2, IGFL3, FAM24A, VENTXP7, COL26A1, CRPPA, UTS2B, B3GNT8, LINC01561, OR4K13, GPHB5, LOC440330, SLC2A7, ZCWPW2,
MBD3L1, GFRAL, AK8, OR10X1, TXNDC8, SERPINA12, FLJ31715, NLRP13, EEF1D, LCN15, ADGRE4P, GPR142, OR4C3, SPESP1, LINC02693, BEST3, NEK5, AMY1A, LOC440386, TMEM217, LOC338797, MYEOV, PLA2G4E, LOC143188, CCDC39,
OR6Y1, EBF2, ST7L, HSD11B1L, EME2, ACSM6, FAM43A, C9orf50, FNDC7, ILDR2, TMEM37, GLYATL2, ADGRF3, ARRDC1-AS1, CALHM3, NAIF1, OVCH2, C17orf67, XKR6, MMS22L, DSG4, ABCB5, ARL6IP6, SVOP, AKNAD1,
OR7G1, OR56A4, SERPINA9, TMEM190, CIBAR2, CYP26C1, KRT77, TOMM20L, USHBP1, ADGRG4, TRAPPC6B, SLC7A13, CALHM5, TMCO5A, WDR97, SLC44A5, GPT2, C7, YPEL4, RNPC3, SPC24, GPR137C, PAQR8, EEIG2, OR6N1,
TAS1R2, OR52E2, CHSY3, GALNT13, CWF19L2, EXOC8, OR10T2, OR8D1, MALRD1, OR52W1, OR52N4, LOC196469, SYDE2, DIPK1C, OR52N1, BPIFB3, HES5, FER1L6, C6orf118, OR56B1, ADCK5, CCDC17, OR8U8, LYPD5, STK33,
WFDC3, LOC388553, PCSK9, OR6C74, OR2Y1, GABRR3, PINX1, OR52B6, OR8K3, OR5L1, CCBE1, OR2A5, CYB5D1, PIGX, GALNT16, DLGAP3, CCDC60, OTX1, ZBTB46, ERVH48-1, OR4P4, OR2V2, HES3, ZNF677, OR52R1,
ASB5, AMOTL1, IZUMO2, ANKFN1, OR51B5, ADAMTSL5, ARID3C, SYT6, LY6K, GALNT15, OR10J5, OR6N2, IFT172, COL23A1, CPO, INTS6L, ST6GAL2, FAM120B, ANKIB1, SMC1B, GDF6, CLEC14A, EPDR1, SCGB1D4, RPL22L1,
OR6K3, ZDHHC15, NHS, ENPP7, FAM9C, RNF166, MORN3, CFAP157, HTRA3, QRFPR, OIT3, PUSL1, PRAP1, CATSPERQ, ZNF713, SOFU1, MED30, TTC9B, CA13, HEXD, VSX2, LOC494127, CERS3, MOB1B, HAPSTR1,
SPATA21, CCDC66, CNOT6L, C1QTNF12, BARHL2, GAS2L3, GPHA2, TMEM91, RNF144B, MOB3A, SRSF12, MKX, TREML1, TYW3, RNF207, PLEKHH1, TXNDC16, ATG9B, C18orf54, VEPH1, INO80C, NLRC4, XKR5, IRX6, SLC35F4,
KLC3, LYPD4, HOGA1, GUCY2EP, NETO1, DBX2, DEGS2, PIK3AP1, PHF12, EPHX4, PARP15, SERPINA13P, JDP2, LOC93432, POU2AF2, AADACL2, USP42, KRTCAP3, MAP6, CHST13, LOC441887, DPH6, UVSSA, ZC3H11D, FRRS1,
AMTN, SAMD3, SPMIP3, SSPOP, SOHLH1, NKAIN3, HS6ST3, CLEC12B, RGS21, ISX, NKAPL, YWHAG, OR52E5, RESP18, SCARA5, OR6C65, ACER2, OR52E4, B4GALNT4, TTLL11, OSTN, SLC26A5, OR6C68, EXOSC6, OR51F1,
OR2A12, ADGRD1, SPRED3, OR5D16, BCORP1, SAMD15, OR52E6, OR14A16, LOC129656, MICU3, LOC389332, SPINT4, XKR9, LEMD1, OR2A25, OR5D18, DTWD2, SELENOI, TTC24, EXD1, ZNF740, PEAK3, OR52A4P, OR6B1, ARSH,
PTPRVP, LOC388248, OR8J1, C9orf57, OR8A1, DUSP5P1, UCMA, TCEANC2, WFIKKN2, LRRC27, KCTD8, OR4C6, MS4A10, ZNF534, GLIS3, GPC2, SLC9A4, HEATR9, VPS37D, METTL27, TTC39B, SPATA31E1, ENTPD8, BCL9L, LOC400099,
C1orf167, LINC00587, LRRC28, MAP3K5, SAMD12, CFAP107, EFR3B, SERTAD4, SYT7, ZDHHC2, CD300LG, PGBDF, LRRC24, LOC148709, MTBP, LOC283682, TCERG1L, REDIC1, GBP7, GALR2, LYLDT1, C1QL3, ALKBH8, TSNARE1, MYRFL,
ANO9, CD300LF, NPAS4, CIDECP1, ZNF799, LINC00305, CLEC6A, CD300E, BCLAF3, DNAH2, DOK6, CARD6, SRA1, KIF6, ZNF568, DIRC1, LOC641367, ELMOD3, PRDM8, STYXL2, UNK, ERVFRD-1, MACROD2, FCRL4, ZNF566,
KCNG3, AOX2P, ZPLD1, LOC400682, SPATS1, TAF8, PNPLA1, SNX14, CD200R1L, DMBX1, TFAP2D, LOC388882, SDC4P, CDC42BPG, LOC392266, GSTA5, KHDC1, LCN9, RPL15, MAML2, SLC23A3, SFR1, MPLKIP, EFCAB12, WDR27,
HSP90AA5P, ANTXR2, C10orf120, ADGRG5, CCDC38, FBXL13, STXBP4, ZNF425, GASK1A, GP1BA, MAP3K21, TMPRSS12, DNAJC27, MAP3K15, OR13H1, ZRANB3, SLC39A12, ZC2HC1B, SBK1, RSPO1, LOC401127, PLEKHA7, TEX56P, SDR16C5, LRRC34,
PJVK, MTA3, LOC388022, ZNF513, IHO1, SULT6B1, LHFPL3, XIRP2, MAGEE2, KLHL32, RNF185, VWCE, SYNGAP1, PGAM5, GADL1, LDLRAD1, ASIC5, ANKS6, CARNMT1, IRX1, VMA12, DQX1, N4BP2, NEK8, PROCA1,
KCNT1, MRPS9, LOC402221, NTMT2, FAM151B, ASB16, CCDC178, STAC2, ZYG11A, SLAIN2, PLCXD2, GLT6D1, WDSUB1, LRFN2, IFITM5, SMYD1, JMY, DUSP15, ARPIN, PRXL2C, LPIN3, ARL10, PLD4, TRMT10B, LYG2,
ESRRB, C20orf173, MSI2, ZP1, SCUBE1, GDF7, MRPL21, DEPDC1B, OTOP3, SH2D5, MYBPHL, TMEM92, TCEA3, BHLHE22, OR13C3, ADGRA1, CRACD, FOXN4, TMEM116, KSR2, DHX37, IP6K3, CCDC172, SELENOH, VSIG8,
PPTC7, ZRANB1, SELENOM, ABCC11, HMX2, MAPDA, SMTNL1, GRID1, ENPP6, ZC3H18, SEMA5B, KLHL8, AFG3L1P, BLOC1S5, ABTB3, ZNF583, CDKL4, ANKRD37, TIMD4, CPNE5, THEM5, TMEM101, LOC375196, OR8H2, PHF2P1,
PEBP4, CTHRC1, LOC400499, NXF4, ELAPOR2, PADI6, TRIM67, NEIL2, POLN, MRPL55, C21orf58, FILIP1, TANC2, TMEM88, SLC60A1, DNAJC5B, BEND6, DHRS7C, PIP5KL1, SAT2, SLC17A8, CCDC191, TMCC3, PNPLA5, ZNF366,
GATD1, SLC36A3, OXGR1, VCF2, KRT222, SPZ1, CFAP92, NWD2, FEM1A, KLHL14, KCNQ5, VN1R4, STOML3, PGBD1, XAGE5, TEDC1, ZNF554, ANO7, WDFY4, USP54, TPRN, HSPB6, PHYHD1, OR10A6, OR13F1,
P4HA3, THAP6, FAT3, MRAP2, C12orf56, KRTAP7-1, MDGA1, TM6SF2, RIMKLB, GJD4, TTLL6, TMEM207, NIPAL4, GNPDA2, SRCIN1, RASGEF1C, PRKN, CES5A, ADAMTSL1, HMCN2, PPP1R3G, PCMTD1, TMEM26, SPIRE2, ADAMTS17,
FREM1, FMNL3, DNAH5, RNF217, HRNR, RALGAPA2, SEPSECS, GPR61, ZNF572, ZBTB12, CNTNAP5, INO80, GNG8, MYOM3, PHETA2, EPG5, ZSCAN20, METAP1D, ZNF341, FOXP2, CHRM4, MYH15, PRR12, CDH26, ECEL1P2,
USH2A, HINT3, ZYG11B, LRRC37B, TRIM35, RIC1, HMGCLL1, TAF3, NCKAP5L, MIGA1, SKA3, CLPTM1L, MAB21L3, FRMPD2, RBM20, UBASH3B, GGT7, ZFP1, RNF213, KIAA1549, TTBK1, FGD5, WFDC10B, ZNF618, POLR1F,
ZNF114, CITED4, ST8SIA6, SLC9A9, RFXAP, ARHGAP10, DNHD1, IGSF22, USP45, LOXHD1, CPLX1, ZNF684, FAM53A, CFAP47, TCEAL4, HTRA4, CARMIL2, KLK4, RASGEF1B, CDH23, DKFZP586B0319, ZNF608, SKOR1, SPATA31F2P, ATP6V0D2,
TMEM17, ZNF831, IQCJ, RTL3, DENND2C, DNAH10, MDK, LRRC3, EYS, ZNF300, OR13C5, MRRF, OR2I1, NACC1, DDX59, CSMD2, ASXL3, DORIP1, SULF2, OR8G2P, SGTB, ATP13A5, DKFZP434F142, AASDH, SH3RF1,
GPR174, CCNQ, CHTF8, LMX1A, ADAMTS1, ZC3H12B, ZNF555, OR8H3, TSLIG3B, KRTAP13-2, LCTL, ANO4, ZNF490, NDFIP2, HELQ, CNGA2, RPL10, SYT16, FBLIM1, NUFIP2, GPAT4, ZNF621, LURAP1, ZNF575, HMCN1,
OTOP2, KIAA1586, SH3PXD2B, TMC1, NOSTRIN, MED12L, ZNF441, ARHGAP24, GPR180, RNASE8, RAD18, CLVS2, DISP3, TXLNB, RPL24, C9orf43, PPP1R12C, VSIG1, RAPH1, UTP15, KRT73, ZNF615, ANKDD1A, ZNF404, RHPN1,
ACOT12, IRX2-DT, PTPRQ, XKRX, FCHO2, ZNF501, TERB2, OR10G4, LIN9, SHC4, KAT14, CCDC171, MOV10, ADAMTS16, WFIKKN1, TSGA13, CAPNS2, PRDM6, HYDIN, MIEF2, ZKSCAN2, HMX3, ANKRD17, USP50, FSIP1,
FAM47A, VN1R10P, CNBD2, RGS8, TMEM89, ZNF445, TSSK3, ACOT6, DUSP19, TMEM65, OR6Q1, GATA5, ZNF699, OR13J1, SYT9, HS3ST6, HEPHL1, L3MBTL3, FBXL22, TIAM2, CAPN14, TAAR6, GLIS2, CCDC174, HIPK4,
CRAMP1, WDR72, OR1J2, NUDT17, ATXN7L2, SRMS, PLXNA4, LRRC56, KRTAP9-3, NPFFR2, OTOG, CLDN23, ANKRD23, PDIK1L, SLC30A7, ZNF251, HS3ST5, SAMD1, HS3ST4, KRT39, CSMD1, HDAC10, ZNF641, ABRA, METTL6,
CRISPLD2, WNT9B, STYX, BPIFB9P, SH3BP5L, CACNA2D4, KLB, COL4A4, LOC342293, AFMID, SLC25A26, ZNF496, MAFA, RNF150, OR2K2, SLC8A3, PDGFD, KRABD5, HECTD2, MIDEAS, WNT9A, LOC285697, SYTL4, NHLRC1, ZBTB2,
IL36B, MCEE, TMPRSS13, NT5C1A, OR8B8, TP53INP2, MLLT6, MGC15705, ZNF530, ZFPM1, TBL1Y, ZFP57, ST13, FAM167B, TTLL10, OR13C8, COL20A1, TOP1MT, C20orf144, OR5H2, APLN, PLET1, TRERF1, DIRAS1, VMAC,
CRISPLD1, ZNF382, LOC283278, OBSCN, ZNF319, IRAK2, LIX1, BARHL1, VASN, OR6C70, TAS2R45, PKD1L2, CRB2, OTUD6A, B4GALNT3, CACHD1, SASS6, FREM2, ZNF517, CASP12, FRMPD3, UACA, SERAC1, GJB7, NRG3,
EEF2K, GAS2L2, SP7, DEFB103A, NEURL2, GPR152, TCAIM, CSTL1, TAAR1, SLC2A12, LRCH2, PDP2, PODN, FBXL9P, FGD4, ZNF70, RNASE10, DISP1, KLK9, SDR9C7, FAM217A, PNPLA7, PANX3, CDNF, IGSF9B,
ZNF697, THSD1P1, ZNF229, OR4C13, POLR3A, OR7E35P, EPC2, OR1C1, PYGO2, POFUT4, DUSP29, DMRTC2, PDGFRA, LRRK1, SLC41A2, ZNF519, OR13C4, CILP2, EXOSC9, BLTP3A, LALBA, FAR1, NLRP6, MTFMT, TRPV3,
PROKR2, NLRP5, OR8D2, SYT8, ZNF414, PCDH20, SCUBE3, TRIM50, STK32A, BTBD16, RASL11A, GRK7, IL17RD, FCAMR, HES6, ZNF718, CCDC77, TEKT1, CATSPER1, ATP11C, CAPSL, TMEM87B, CPXM2, ADCY4, NHSL1,
HSD17B13, OR2G3, MAGEB6, SKOR2, OR5C1, TPH2, SORCS2, ANO6, LHX8, ZNF383, TSPYL6, OR5E1P, HEXIM2, LNPK, ZSCAN25, DMRTA1, PP2D1, OR4K14, GLIS1, GAL3ST2, ZNF438, TPGS1, TTTY10, RTP1, OR5P3,
TBX18, TTTY14, RXFP4, DEPDC4, C16orf46, ZNF543, SLC25A34, USP30, FRMD6, TCEAL1, LHX9, OR2T4, TMEM129, TSHZ2, ZNF396, SLC35D3, DKFZP547J222, IGF2BP1, FIGLA, GPR141, TMEM52, KPRP, ANKRD39, PERM1, DMRT3,
OR5A1, TPCN2, ARSI, GPR34, TMEM74, OR9A2, MRGPRE, ZNF662, ST3GAL3, OR10G2, INSM2, HHIPL1, CFAP206, SNAI3, DPPA5, OR6F1, AMIGO1, C1QTNF7, PYDC1, ADCK1, SLC45A1, ACVR1C, QRICH2, ZNF630, TTTY5,
KAAG1, OR51E1, SPRN, VWC2, ZBTB45, OR6M1, RBM33, STX1B, OR2B3, TMED8, LPCAT2, KRT72, POLR3B, OR10J3, LCN10, OR11G2, OR10AG1, CABCOCO1, NALCN, GIPC3, LINGO2, KATNAL2, ZNF397, KCNS2, SRARP,
C1orf74, ABHD16B, SERPINB8, SP5, CRB3, ZSWIM3, LONRF2, B3GALT6, IL17F, HAPLN4, KHDC3L, PXDNL, FBXL17, PCED1A, KRTAP4-1, VANGL2, CCNB3, GSDMA, KCNE3, LHFPL1, LIPH, OVCH1, OR10V1, ZNF709, SPART,
OR5P2, SLC6A18, BEAN1, KRTAP3-1, VWA2, FBXO44, DSCAML1, LYSMD3, KIF7, GREB1, UNC45B, ZBTB47, OR4Q3, FAM161B, AMZ1, TFAP2E, AK3, RBPMS2, TBPL2, L3MBTL4, BBS5, NTF4, SLC32A1, RSPO4, OR5A2,
LOC128136, CCSAP, OR14C36, ZNF449, LOC114224, GBGT1, TMC3, FBXL19, KLHL31, KCTD18, PLA2G5, GPR26, SIGLEC11, C6orf141, MCPH1, HSPB9, VLDLR, LHFPL7, ZNF700, TSLIG3C, RFLNA, DNAJB13, CEACAM20, B4GALNT2, F13A1,
ZNF502, SPRY3, OR5AN1, SORCS1, VPS8, OR4D10, WTIP, FOXS1, TMC2, IKZF5, ASTL, GSC, DNAJB3P, ADAM33, UBALD1, FANCD2, ZNF331, NBL1, GZF1, ZDHHC1, TRIM4, PYCR2, DPPA2, RBP2, MROH8,
SALL3, OR52N5, TRIM71, RSPH3, SENP8, SFMBT2, OR1L8, MRGPRX4, INSR, OR4B1, PIGM, MBOAT1, LINC00208, BCL6B, TNFRSF19, SCARF2, EIF4B, OR52A5, WDR35, DNAJC14, VN1R2, ADGRF2P, LOXL4, XKR3, ANKRD29,
ZNF558, ARID1B, TDH, LINC01465, DZIP1L, OR11L1, C8orf34, MSS51, PLPP6, OR10S1, YAE1, OR8B4, ZNF347, ZNF48, ZNF563, PLCH1, TM4SF18, SLX9, MRPL30, PTPDC1, STK35, BATF2, ZNF653, SNX30, ADGRV1,
OFCC1, OR10A3, LRRC52, HELZ2, USP26, SCRN3, LYNX1, FYB2, GFM1, LAMA2, ANKRD45, DYNAP, OR4C12, TSPYL3, OR2M4, EQTN, SMOC1, KANK4, WFDC12, ZNF497, ZDHHC5, ZBTB49, RHBDL3, GGT6, TMEM102,
NFKBID, VN2R1P, MUC16, SPMIP8, SPTY2D1, ACTL10, OR5B21, ID2, TSGA10IP, ZNF333, OR5M11, KLHL42, C10orf90, TBC1D32, RBP1, TRIM46, OR2B11, ZNF71, EPHA10, OR5K1, POPDC1, COMTD1, NANP, USF3, FOXR1,
OR5J2, PGBD4, MORN4, CELA1, DMRTA2, MYPN, DPYSL5, LRFN1, NLRP10, WDR20, LSM11, OR6K6, ST6GALNAC3, MMP21, TRIM60, ZBTB41, UNC5A, RNF157, AQP11, LMBR1, ZCCHC3, MYO3B, PROKR1, FRMD3, ARX,
FCHSD1, KCNH8, EID2B, PLA2G4D, MGC16142, OR2AE1, FAM167A, LOC392439, STOX2, OR14J1, FTHL17, PCBD2, HOMEZ, ORF1, STARD6, ERAS, KCNK16, LINC00852, ASB10, MMAB, OR4F15, TAS2R41, WDR49, OR56A3, CIB3,
FIBCD1, OR2G2, TMEM119, ZBTB7C-AS2, OR10G3, SCRT2, TEKT3, RPS3A, DNAL1, NAGS, PTAR1, BEND3, DHX33, SYT14P1, TECTB, CAMK2D, ALPK2, MEGF11, LCOR, TTLL13, MTG2, IPO11, KRTAP4-11, OR5F1, B3GNT6,
CFAP418, BTBD9, OR1J4, C1QL4, INKA1, DNAJC19, JPH1, OR2AG1, TMEM234, MYOCD, CNGA4, ZSWIM2, HYCC1, KCP, FHL2, POLR1A, PCNX3, RLN3, OR5W2, PSKH2, B3GNT7, NUP210P1, VIT, LOC284023, ARHGAP20,
OR4S1, ATL2, ADCY5, DPY19L3, ZNF182, SACK1F, KIF19, PEAR1, NUB1, ASB14, LDLRAD3, ZIK1, SNX18, CECR2, FIGN, LRRC37A5P, PLEKHG4, OR4M1, YPEL2, CCNYL2, IDNK, OR1Q1, OR52N2, KDF1, LUM,
FAM20A, MYADML, SSR4P1, RNF180, RBMXL3, CACNG8, JAKMIP3, KCNH7, ERICH1, OR8K5, MAGEE1, GPR156, STKLD1, SLC6A19, DCANP1, FBXL21P, RAD9B, MMAA, STK40, HCAR1, OTUD4, ZFP3, OR4F6, LETM2, KRTAP1-5,
ZFP42, MACC1, BTF3, ZAN, ZBTB26, LINC00527, OR14K1, ZSWIM6, WDR17, GPR62, B3GAT2, TLCD1, UCN3, OR4E2, PITPNM2, C2CD4C, UROC1, TRMT10A, ZNF569, SLC23A1, SACK1C, ZNF607, LHFPL5, RD3, OR9K2,
OPN4, TMEM121B, SHF, DCAF4L2, CARMIL3, TMEM240, TRIM55, FBXL20, TMTC2, HCG26, OR52B2, CABP4, CDAN1, HOXA4, SSH2, SPDYA, RSPRY1, GIMAP8, CD163L1, OR2D2, C1R, NXNL1, KRTAP4-12, FBXO10, ATOH7,
MYRF-AS1, PELI3, OR4C11, OR51F2, FSD2, USP35, TIGD5, ERICH3, EME1, BLOC1S3, MLLT1, OR1N1, OR8B2
